Organism: Drosophila melanogaster
Source: FlyBase phenotype annotations (phenotypic class, or the anatomical structure affected)

Genes whose perturbation gives this phenotype (20):
- acj6 (abnormal chemosensory jump 6): acj6<6> PMID:10804181
- brn (brainiac): brn<l.6P6> PMID:16182276
- CadN (Cadherin-N): CadN<405> (somatic clone) PMID:11395005
- chif (chiffon): chif<BG02820a> (third instar larval stage) PMID:21943192
- Dg (Dystroglycan): Dg<O86> (third instar larval stage) PMID:21943192; Dg<323> (somatic clone, third instar larval stage) PMID:17215867
- dock (dreadlocks): dock<04723> PMID:8646773
- dysc (dyschronic): dysc<c05107> (third instar larval stage) PMID:21943192
- egh (egghead): egh<7> PMID:16182276; egh<9pp4> PMID:16182276; egh<3> PMID:16182276
- gek (genghis khan): gek<omb1080> (third instar larval stage) PMID:22007130; gek<omb1080> (pupal stage, somatic clone) PMID:22007130; gek<NP5192> PMID:22007130
- Hem (HEM-protein): Hem<Δ2-6> PMID:10766742
- Lis-1 (Lissencephaly-1): Lis-1<k13209> (third instar larval stage) PMID:21943192
- Moe (Moesin): Moe<G0415> (third instar larval stage) PMID:23544124
- msn (misshapen): msn<03349> PMID:12467587
- not (non-stop): not<unspecified> PMID:11182084
- Nrk (Neurospecific receptor kinase): Nrk<k14301> (third instar larval stage) PMID:21943192
- Ptp69D (Protein tyrosine phosphatase 69D): Ptp69D<unspecified> PMID:10230791
- sbb (scribbler): sbb<k06903b> PMID:10811916; sbb<k00702> PMID:10811916; sbb<4> PMID:10811916; 4 more
- sdk (sidekick): sdk<MB05054> (adult stage) PMID:29361567
- Unc-115a (Uncoordinated 115a): Unc-115a<KG03651> PMID:17505850
- wgn (wengen): wgn<e00637> (third instar larval stage) PMID:23544124

Phenotype: lamina plexus
Region of the lamina where the axons of photoreceptor cells R1-R6 form a dense layer of expanded growth cones nestled between two layers of glial cells (Garrity et al., 1999).
Identifier: FBbt:00001943
Synonyms: lamina plexiform layer
Parent terms: is a anterior ectoderm derivative; is a synaptic neuropil layer; part of lamina
